# positive regulation of inflammatory response

Organism: Sus scrofa
Source: Gene Ontology annotations
Aspect: biological process
Evidence codes: IBA biological aspect of ancestor; IEA electronic annotation; ISS sequence or structural similarity

Any process that activates or increases the frequency, rate or extent of the inflammatory response.

Genes annotated directly (11):
- IL18 (interleukin 18): involved in, IEA; ISS
- F1SV36: involved in, IBA
- F1SV37: involved in, IBA
- SETD4 (SET domain containing 4): involved in, IBA; IEA
- IL13 (interleukin 13): involved in, ISS; IEA
- CCL3L1 (chemokine (C-C motif) ligand 3-like 1): involved in, ISS; IEA
- ZP3 (zona pellucida glycoprotein 3): involved in, IEA; ISS
- IL33 (interleukin 33): involved in, IBA
- GPR4 (G protein-coupled receptor 4): involved in, ISS; IEA
- OSM (oncostatin M): involved in, IBA; IEA
- CD47 (CD47 molecule): involved in, IEA; IBA

Genes annotated directly: involved in, IEA (39):
CCR1 CCN4 ETS1 TLR2 IL17RA TLR6 PYCARD SERPINE1 NINJ1 TLR9 TLR7 CASP1 TLR4 TRADD S100A8 HYAL2 CAMK2N1 SNCA TGFB1 NMI IFI35 NFKBIZ GSDMD IL33R TLR3
TTC1 AGT NLRP6 SYK MDK LPL WNT5A CCR2 CEBPA IFNG MAPK13 NFKBIA RIPK1 APP

Genes annotated directly: involved in, ISS (4):
PDE2A, STAT5A, TNFRSF1A, STAT5B

Further genes annotated to more specific terms (27):
CASP3, CD24, CD81, GBP1, IL6, LBP, MAPK3, MIR92A-1, MMP8, NUPR1, PLA2G3, PLCG2, PTGS2, SNX4, STAP1, TAFA3, TNF, TNFRSF11A, TNFSF11, TRAF1, TRAF2, TREM2, TTBK1, VAMP7, VAMP8,
ZDHHC5, ZDHHC9

Identifier: GO:0050729
Synonyms: up regulation of inflammatory response; up-regulation of inflammatory response; upregulation of inflammatory response
Parent terms: is a positive regulation of defense response; is a positive regulation of response to external stimulus; is a regulation of inflammatory response
Regulates: positively regulates inflammatory response
Child terms with annotated genes: positive regulation of acute inflammatory response (7); positive regulation of inflammatory response to antigenic stimulus (2); positive regulation of leukotriene production involved in inflammatory response (1); positive regulation of respiratory burst involved in inflammatory response (1); positive regulation of inflammatory response to wounding (2); positive regulation of pyroptotic inflammatory response (6); positive regulation of neuroinflammatory response (8); positive regulation of histamine secretion by mast cell (4)
